GO term: glucagon family peptide binding
Species: Bos taurus
Database: Gene Ontology annotations
Description: Binding to a member of the glucagon family peptide hormone (e.g. glucagon, glucagon-like peptides, oxyntomodulin, glicentin, ADCYAP1, GHRH, secretin, VIP, GIP).
Identifier: GO:0120022
Parent terms: is a peptide hormone binding
Aspect: molecular function
Evidence codes: IEA electronic annotation

Genes annotated directly (1):
- GIPR (gastric inhibitory polypeptide receptor): enables, IEA
